# Sulfur relay system

Organism: Caenorhabditis elegans
Source: WormEnrichr library KEGG 2019
Set type: genes taking part in a curated pathway

Genes (10):
tut-2, mpst-2, moc-3, moc-6, nfs-1, mpst-4, urm-1, mpst-1, nmrk-1, tut-1
